ribonucleoprotein complex biogenesis
Rattus norvegicus, Gene Ontology annotations

A cellular process that results in the biosynthesis of constituent macromolecules, assembly, and arrangement of constituent parts of a complex containing RNA and proteins. Includes the biosynthesis of the constituent RNA and protein molecules, and those macromolecular modifications that are involved in synthesis or assembly of the ribonucleoprotein complex.

Identifier: GO:0022613
Synonyms: ribonucleoprotein complex biogenesis and assembly; RNA-protein complex biogenesis
Parent terms: is a cellular component biogenesis
Child terms with annotated genes: protein-RNA complex assembly (1024); ribosome biogenesis (342); ribosomal large subunit biogenesis (97); ribosomal small subunit biogenesis (142)
Aspect: biological process
Further genes annotated only to more specific terms: 1300
Evidence codes: IEA electronic annotation

Genes annotated directly (1):
- Naf1 (nuclear assembly factor 1 ribonucleoprotein): involved in, IEA
